microRNA set: positive regulation of hormone secretion
Species: Mus musculus
Database: miEAA, miRPathDB GO Biological process mature

microRNAs (1):
mmu-miR-3074-1-3p
